Neurites
Mus musculus, miEAA, miRWalk Organs mature

microRNAs (3):
- mmu-miR-141-3p
- mmu-miR-205-5p
- mmu-miR-375-3p
